Disease: autosomal dominant nonsyndromic deafness 80
Species: Rattus norvegicus
Database: Rat Genome Database disease ontology annotations
Description: An autosomal dominant nonsyndromic deafness characterized by congenital deafness associated with absent or malformed cochleae and eighth cranial nerves that has material basis in heterozygous mutation in the GREB1L gene on chromosome 18q11.
Identifier: DOID:0070602
Synonyms: autosomal dominant deafness 80; DFNA80; HEARING LOSS, AUTOSOMAL DOMINANT 80
Parent terms: is a autosomal dominant nonsyndromic deafness
Evidence codes: ISO sequence orthology

Genes annotated directly (2):
- Greb1l (GREB1 like retinoic acid receptor coactivator): ISO from OMIM; ISO from ClinVar PMID:25741868
- Myo7a (myosin VIIA): ISO from ClinVar PMID:24033266
